Organism: Homo sapiens
Source: Enrichr library GO Biological Process 2026
Set type: genes annotated to a Gene Ontology biological process
Resource: http://www.geneontology.org/

Genes (44):
- KRT10 (keratin 10)
- SPRR2F (small proline rich protein 2F)
- OPN3 (opsin 3)
- TGM1 (transglutaminase 1)
- WNT16 (Wnt family member 16)
- CSTA (cystatin A)
- ANXA1 (annexin A1)
- SPRR2B (small proline rich protein 2B)
- S100A7 (S100 calcium binding protein A7)
- KRT14 (keratin 14)
- AKR1C3 (aldo-keto reductase family 1 member C3)
- CDSN (corneodesmosin)
- ACER1 (alkaline ceramidase 1)
- ASAH1 (N-acylsphingosine amidohydrolase 1)
- DSP (desmoplakin)
- ST14 (ST14 transmembrane serine protease matriptase)
- SPRR1B (small proline rich protein 1B)
- SCEL (sciellin)
- UGCG (UDP-glucose ceramide glucosyltransferase)
- CERS3 (ceramide synthase 3)
- BCR (BCR activator of RhoGEF and GTPase)
- GRHL2 (grainyhead like transcription factor 2)
- EREG (epiregulin)
- MED1 (mediator complex subunit 1)
- SPRR2G (small proline rich protein 2G)
- EVPL (envoplakin)
- JAG1 (jagged canonical Notch ligand 1)
- CLIC4 (CLIC family member 4)
- FLG (filaggrin)
- WNT5A (Wnt family member 5A)
- CASP3 (caspase 3)
- TGM3 (transglutaminase 3)
- PIP5K1A (phosphatidylinositol-4-phosphate 5-kinase type 1 alpha)
- KRT16 (keratin 16)
- TXNIP (thioredoxin interacting protein)
- EPHA2 (EPH receptor A2)
- ADAM9 (ADAM metallopeptidase domain 9)
- PPP3CA (protein phosphatase 3 catalytic subunit alpha)
- POU2F3 (POU class 2 homeobox 3)
- LORICRIN (loricrin cornified envelope precursor protein)
- EXPH5 (exophilin 5)
- SPRR1A (small proline rich protein 1A)
- SPRR3 (small proline rich protein 3)
- IVL (involucrin)

Gene set: Keratinocyte Differentiation (GO:0030216)
